rare
Homo sapiens, Harmonizome dataset GeneRIF Biological Term Annotations

Set type: biological term
Association: gene-biological term associations from literature-supported statements describing functions of genes
Measurement: association by literature curation

Genes (926):
MTNR1B, MUC5B, ZNF480, VWF, MYOC, RYR1, CSF2RA, BMP4, DUSP6, TRAF3, PGR, PRPF3, FOLR1, ALDH1A2, GPIHBP1, AMER1, CHRNB4, PAX5, TBXA2R, KCNJ3, XRCC1, CASP10, FLCN, PYY, LMNA,
SLC2A1, LHX4, PNPLA2, PDHA1, TNFSF8, SRC, BRAF, PPARG, RASSF7, TAF15, ACE, CYP2D6, PHOX2B, APOA5, KCND3, BRIP1, NF1, LHCGR, PRNP, SIRT1, MPV17, NF2, VKORC1, NTNG1, EPHB2,
BST2, DNASE1L3, SLC41A1, TLR2, BCL10, NLGN1, BAG3, ITGAX, GRIN3A, CHMP2B, FGF1, NR5A1, GABRR1, FH, C1R, KIAA0319, RAB27A, KCTD7, PINX1, SELE, HRH2, POLR3B, FUS, SIAE, BRCA2,
POU5F1, HJV, F7, CXCL8, ABCE1, HLA-A, C9orf72, PYCARD, ROS1, SPRED1, GBA1, CCL21, CHRNA3, AP2S1, AGT, ACADM, NEUROD1, HBD, NOG, SH3BP2, NPHP1, U2AF2, GNAS, NDN, DEFB103B,
COX7B2, FKTN, CDKN1C, UGT2B4, SCNN1A, DEFB4A, GJA5, PTPN22, MTHFR, CCND1, CHRNA5, NPY1R, PSENEN, CYP11A1, FBXW4, PLA2R1, DGAT1, SLC6A3, APOA1, APAF1, DNMT1, F11, NCSTN, HYAL3, LIPG,
FGF14, IL23R, PMS2, NEUROG3, CD44, PAH, GARS1, PLA2G7, ETV6, INS, TRAPPC2, KIF1A, TBK1, ETV1, AKT1, CTCFL, MRAP2, CDKL5, INSL3, FOLR2, CRP, SSX2, ZNF384, PIN1, SHANK3,
IGF2R, SCN9A, RUNX1, CNTN4, NEDD9, DES, APOC2, WNK4, MPZ, MSH2, MAP3K8, CYP21A2, GNE, CEBPA, TNFRSF1A, GHRH, PINK1, ATP13A2, LIPA, APOC3, WDR36, SBF2, DOK2, NPY2R, PTPN1,
OPRM1, NIPA2, NOD2, MMP9, TSC1, ABCC8, MYH9, NOS3, FLG, P2RX2, RNF114, HSPA1A, TRIM5, POT1, DVL2, RPE65, LMNB2, SLC6A4, ITK, CLU, GNAL, MERTK, KCNJ1, XIAP, CHRNA4,
PTTG1IP, LACRT, NUDT1, MT-ND1, KPNA1, BEAN1, LCA5, SELP, PLN, ITGB3, COL8A2, GHSR, STAG2, ANG, C3, CFTR, CGB5, LHX3, MKS1, ALK, NLGN4Y, KDM1A, ITGA2B, CEP41, CX3CR1,
KIF17, DNMT3A, OPTN, CDH5, ESR1, GJB1, FZD6, UGT1A1, RABL2A, AKAP13, MEFV, MYH11, ALS2CL, DRD5, RAD51D, NUP98, HRAS, TAC3, KLF1, GCK, BMI1, CD209, GRN, CHEK2, KLK12,
MAOA, HDC, CTNNB1, ENPEP, OFCC1, KLLN, ACTC1, HNRNPA1, TNFAIP3, CASP9, BCR, SMARCB1, HPRT1, COX18, CHEK1, ING1, MYOZ2, SLX4, BMP7, DYM, NFKB1, MTMR2, AGRP, CDH8, RAD51B,
FOLR3, HEY2, ZIC2, FLT3, CASP1, ERCC6, IRF4, HNF1A, FLNC, CDKN1B, CDKN1A, KIF21A, HNF4A, TSC2, VEGFA, LIN28B, BABAM1, TBX3, FTL, SH2B1, HIPK2, NR1I2, TMEM67, LEMD3, ANGPT2,
SLCO1B1, IL36RN, DOCK8, TLR9, FMR1, FCER2, F8, LPL, KERA, CLPS, UGT2B7, ADAM23, WNK1, MPO, SERPINA12, RAB6C, ERG, MECP2, LCAT, KCNH2, KCNS1, IL6, PRRX1, AVPR2, TRAF1,
PAX2, PAX3, GOT1, CD55, ROBO2, SCRIB, PHEX, DCTN1, DLGAP3, AXIN1, CYP27B1, ACTA2, PAX8, RHD, LMNB1, RNF31, FGFR1, TMPRSS2, CYP1B1, AFP, DRD1, FCER1A, MAPK1, KCNQ3, TFF1,
GAP43, ITGB2, PGM3, NLRP7, GSTM1, MYOCD, TMPRSS6, PDGFRA, CCKAR, VPS35, ERC1, SLC26A4, GRIN1, PARD6A, CASP5, LRP2, MITF, OTOS, ADAMTS13, BMF, TBXAS1, G6PD, MUC6, SLIT2, TECTA,
CASP8, SCARB2, SETBP1, ITPR1, ANKRD54, GJC2, CD151, RARB, DOK1, MUTYH, HNRNPA3, BCL2L14, MAPT, TOR1A, FOXL1, IGF2BP2, H3-3A, ODC1, NKX2-5, DNAJC13, RD3, EZH2, USP9Y, DCDC2, IFNG,
IGF1, CNTNAP5, SLC12A3, DLD, HSPD1, EGFR, SF3B1, KCNJ2, MUC4, IRF6, EMD, LGR5, RABL2B, GAD1, SLC22A3, LOXHD1, DISC1, CLCN2, AASDH, HBB, OLIG2, COL4A1, IMPDH1, POLG, UBQLN2,
FKBP6, NDP, IL1RN, TMEM132D, NRXN1, SLC11A2, PRRT2, PROM1, DAPK1, AURKB, GSTP1, AFG3L2, MYOZ1, MLH1, LDLR, UNC13D, HSPA1B, BAP1, PQBP1, KRT6A, MIA2, SMPD1, DVL1, FADS1, SLC34A1,
ASH2L, GPHN, GJB2, NRXN3, SERPINC1, ANO3, PCARE, RB1, SLC30A8, COL1A2, SDC1, CCSER1, NRG1, BMP2, MET, PCDH19, VAV3, PROP1, PLXNA2, DLGAP1, UBQLN1, PSEN1, CYLD, LIPC, RET,
PALB2, CD3G, CYP2C9, MUC1, HTR2A, RAD51C, RBP4, CACNA2D4, INHA, ATR, ADAR, ATXN2, AIRE, SPR, ADRB2, CDH1, UIMC1, ROCK2, CBFB, CD36, C5, TGFB1, CHRNB3, NR0B2, ZNF469,
CHD5, FGFR2, ADGRE5, ABCB1, ABCB6, LRRK1, CAV1, PCDH8, OGG1, HBA2, HAMP, VAX1, HESX1, CCKBR, CTDP1, PITX3, IRS2, ECM1, NLGN3, RAP1B, PTPN13, SDHD, GHRL, CR1, LHX2,
SERPING1, ABCC1, TEK, TGFBR2, ATP1A2, DROSHA, KLK4, UBA1, ESRRA, LRAT, VAPB, IL1A, GATA5, FEN1, EIF4G1, NLRP3, PIK3R1, SNCA, XRCC2, MSH3, PMP22, MVK, APOB, TSHR, KMT2A,
DEL17Q12, IFIH1, CHRNA2, TYK2, TBX6, GCH1, COL1A1, CCR2, MT-ATP6, DFFA, TTBK2, BECN1, CHRNB2, SLC35C1, RASSF5, LY96, NTF4, FOXL2, GABRG2, SLC22A5, JUN, UROD, UMOD, ASMT, THAP1,
CGB3, HMBS, MC3R, FANCF, RAD51, TP53, DRD4, MPL, CDK4, TRIM63, ADGRE2, UCHL1, NTRK1, GJB6, RUNX1T1, FOXP2, ITGAL, ADIPOQ, RAB7A, PTGS2, MIR137, PTGS1, APOE, NLGN4X, ZNF592,
FGF10, RNF186, HOXA1, AGPAT2, NCAM1, CALR, KRT16, NUMB, PDPN, SPOP, FSHB, KIT, PRKCA, DDC, MEF2C, HLA-B, PTPRC, HNF1B, PRM1, CLCN1, COL8A1, SNTA1, TRIT1, FAS, PRSS1,
PRM2, DPYD, CUX1, CSNK1E, CYP2C8, RYR2, TNF, TBX1, CARD14, CLPTM1L, JAK2, PSEN2, NPHP4, SLC17A6, PAX7, PTPN11, ERCC1, RYK, KYNU, CSN3, CYP1A1, HLA-DQB1, UPK3A, SHBG, FOXP3,
ABCA3, HLA-DQA1, PPM1D, NOS1, VHL, DICER1, CACNB2, PLEKHG4, KRT8, LRRK2, PDYN, NKX2-1, PFN1, NOTCH3, HCRT, NUCB2, LRIG1, LRP1, HLA-C, CYP2J2, HNRNPA2B1, APC, ALPL, RHCE, SCN1A,
NOX5, MRE11, ATP6V1B1, COMT, HLA-DRB1, RAP1A, POU1F1, CASP2, NOTCH1, CYP17A1, KCNC3, PRDM16, KRIT1, SCN4A, SLITRK1, PIK3CA, NPM1, HBA1, SCN5A, ADRA1B, OPA3, CARD9, SPATA7, BAX, FBXO7,
BBS10, SOD1, VCP, CASQ2, NPHS1, TFF3, MEIS1, APBA2, KSR2, SRY, SMO, HOXB13, OXT, IKZF1, MIR2682, TRPM6, HFE, ABCA1, IGF1R, PLA2G4A, SELL, BDNF, CFH, TNXB, MYH6,
CALHM1, ALMS1, TPH2, TGFBR1, CLDN16, GDF9, IL10, KCNJ11, WRN, MRPL3, SI, FST, ADAM12, PTCHD3, TACR3, ITGA6, BSCL2, THRB, OPA1, PLD3, CYP2C19, TULP1, MIR146A, MC1R, GPR148,
IDH2, CDKN2A, SOST, CES1, BRCA1, KISS1, TRPS1, NPHS2, RPGRIP1L, PLXNA4, ZNF804A, GIGYF2, TTR, COL10A1, CYBB, PTEN, CRKL, TLR4, GHRHR, LCN2, PCSK9, CD40LG, NPC1L1, AFF1, KCNQ2,
KEL, PDX1, TTN, FOXC2, STK11, TPH1, MYD88, SLC6A2, F2, PARK7, F5, MSH6, HSD17B3, ULK4, CEL, PER3, CD8A, PROCR, CTSA, BAD, ATM, KRAS, CXCR3, TBP, ABL1,
TBX2, FBN1, NSD1, TARDBP, SHC1, BTNL2, IL1B, HCN4, ESR2, ERBB2, LTA, PLA2G6, APP, PON1, TNNC1, SERPINA1, SMAD4, ATP7B, CETP, P2RX7, GATA4, ABCA4, ZNF750, GRM6, MAT2A,
IL3RA, TUBB2A, CFI, GHR, JAK1, TREM2, PML, REEP1, MC4R, PHLDA3, ANGPT1, BLK, ESRRB, SCN10A, DYNLRB1, GLUD2, BIN1, MEF2A, MVP, SLC14A1, RARA, DNAJB2, PRODH, GK, CTRC,
DMD, MGMT, PROZ, TAS2R38, GRIN2B, CST3, IRS1, SLC12A1, HRH1, PRKN, TMEM18, CASP8AP2, NRAS, C1GALT1C1, AIP, HIF1A, MDM2, MARS1, MME, SIGMAR1, P2RX4, BAK1, CPT2, WFS1, CACNA1S,
BMPR2, ABCB4, PRDM9, ABCF1, MYC, LRP6, SLC2A2, HOXA10, PPARA, CD5, UNC5C, MTTP, PRSS2, NR2E3, FBXO45, NPHP3, NRGN, WT1, ARX, HTRA1, MKI67, AMELX, SLC39A4, FOXE1, MSR1,
CTAG1B, MBL2, IDH1, SALL4, ERBB4, FOXO1, F3, FTO, GPT, GALT, IFITM3, LDLRAP1, GCKR, FGF8, TNFRSF6B, APEX1, SPINK1, HSPA9, CASR, STAT3, GJA1, NANOS3, SLC6A19, AGTR2, SETD5,
IL3
